microRNA set: NR1H4
Species: Homo sapiens
Database: miEAA, NPInter mature

microRNAs (8):
hsa-miR-1184, hsa-miR-138-2-3p, hsa-miR-155-3p, hsa-miR-2116-3p, hsa-miR-4328, hsa-miR-489-3p, hsa-miR-599, hsa-miR-9-3p
